Organism: Homo sapiens
Source: Harmonizome dataset ClinVar Gene-Phenotype Associations 2025
Set type: phenotype
Association: gene-phenotype associations by crowd-sourced curation
Measurement: genetic association by literature curation

Genes (21):
- AGK (acylglycerol kinase)
- BFSP1 (beaded filament structural protein 1)
- CRYBA4 (crystallin beta A4)
- CRYBB1 (crystallin beta B1)
- CRYGC (crystallin gamma C)
- DNMBP (dynamin binding protein)
- FYCO1 (FYVE and coiled-coil domain autophagy adaptor 1)
- LIM2 (lens intrinsic membrane protein 2)
- LMBR1 (limb development membrane protein 1)
- LOC102724652 (crystallin alpha A2)
- MIPEP (mitochondrial intermediate peptidase)
- NHS (NHS actin remodeling regulator)
- PITX2 (paired like homeodomain 2)
- PITX3 (paired like homeodomain 3)
- SIPA1L3 (signal induced proliferation associated 1 like 3)
- TALDO1 (transaldolase 1)
- TDRD7 (tudor domain containing 7)
- TRPM3 (transient receptor potential cation channel subfamily M member 3)
- UNC45B (unc-45 myosin chaperone B)
- VIM (vimentin)
- WFS1 (wolframin ER transmembrane glycoprotein)

Gene list: Cataract
Partial or complete opacity of the crystalline lens of one or both eyes that decreases visual acuity and eventually results in blindness. Some cataracts appear in infancy or in childhood, but most develop in older individuals. (Sternberg Diagnostic Surgical Pathology, 3rd ed.). Partial or complete opacity of the crystalline lens of one or both eyes that decreases visual acuity and eventually results in blindness. Some cataracts appear in infancy or in childhood, but most develop in older individuals. (Sternberg Diagnostic Surgical Pathology, 3rd ed.)|Partial or complete opacity on or in the lens or capsule of one or both eyes, impairing vision or causing blindness. The many kinds of cataract are classified by their morphology (size, shape, location) or etiology (cause and time of occurrence). (Dorland, 27th ed) (Experimental Factor Ontology, EFO_0001059)
Link: https://www.ncbi.nlm.nih.gov/medgen/39462
